Gene set: Pitt-Hopkins syndrome ORPHA:2896
Species: Homo sapiens
Database: Enrichr library Orphanet Augmented 2021
Set type: genes associated with a disease
Resource: http://www.orphadata.org/

Genes (101):
PDGFRA, TLE4, ZNF521, BAALC, CYYR1, CADM3, ADCYAP1R1, MAP1A, ZNF660, CCDC88A, COL1A2, PTPRD, PCDH17, ARL10, CALCRL, SYT11, VCAN, SSBP2, CACNA1C, ENPP2, KLHL3, ZNF470, JAM3, RHOJ, ZNF385D,
FLT1, QKI, RFTN2, SGIP1, JAM2, AEBP1, SHROOM4, RUFY3, MAGI2, BCAT1, ZNF532, LDB2, NEGR1, PHACTR1, HDAC9, THY1, CHL1, TMEM35A, KCNN3, SETBP1, GRIA3, CCND2, ELN, SPARC, ARMCX4,
ZNF423, HOOK3, SYNE1, TCF4, CSMD2, PEAK1, PREX2, CDH11, CDR1, PCDH18, ASXL3, STARD9, ZNF154, SOX5, CNRIP1, SPARCL1, MEF2C, EDNRB, COLEC12, ZNF135, TENM4, TEK, NREP, ZNF677, PNMA8B,
EBF1, LRRTM2, FBXL7, AKT3, VSTM4, TCEAL7, CDK14, TRO, CHD9, EPB41L3, PRRX1, NTM, LSAMP, RUNX1T1, DCHS1, SLC8A1, RBMS3, ZEB2, CD200, DMD, ADGRB3, FLRT2, CELF2, LRCH2, GUCY1B1,
GAB1
